Cannabis
Homo sapiens, Enrichr library PhenGenI Association 2021

Set type: genes mapped to variants associated with a trait
Resource: https://www.ncbi.nlm.nih.gov/gap/phegeni

Genes (42):
C4orf50, CDH20, CHID1, CLIC4P1, CYCSP17, GPR157, HMGN1P31, HMGN2P33, HNRNPA1P39, HSP90AA6P, IPO8, IRX2, IRX4-DT, KLHL29, LARP1, LINC00924, LOC101929710, LOC646241, LRRC7, MIR3141, MIR4431, MIR6082, NCAM1, NR2F2-AS1, PLCXD2,
PNPT1P2, RNA5SP356, RPL18P4, RYR2, SCGB2B3P, SGCG, SLC28A3, SLC2A5, SP9, SUMO2P2, TSG1, UST, WWOX, ZNF302, ZNF423, ZNF766, ZNF863P
